hemidesmosome assembly
Homo sapiens, Harmonizome dataset GO Biological Process Annotations 2015

Assembly of hemidesmosomes, integrin-containing protein complexes that bind to laminin in the basal lamina. Hemidesmosomes form the contact between the basal surface of epithelial cells and the underlying basal lamina. (Gene Ontology, GO_0031581)

Link: http://amigo.geneontology.org/amigo/term/GO:0031581
Set type: biological process

Genes (11):
- CD151 (CD151 molecule (Raph blood group))
- COL17A1 (collagen type XVII alpha 1 chain)
- ITGA6 (integrin subunit alpha 6)
- ITGB4 (integrin subunit beta 4)
- KRT14 (keratin 14)
- KRT5 (keratin 5)
- LAMA3 (laminin subunit alpha 3)
- LAMB3 (laminin subunit beta 3)
- LAMC1 (laminin subunit gamma 1)
- LAMC2 (laminin subunit gamma 2)
- PLEC (plectin)
